GO0042110 t cell activation
Mus musculus, miEAA, miRWalk GO mature

microRNAs (15):
- mmu-miR-324-3p
- mmu-miR-142a-3p
- mmu-miR-24-3p
- mmu-miR-136-5p
- mmu-miR-1a-3p
- mmu-miR-223-3p
- mmu-miR-27b-3p
- mmu-miR-23b-3p
- mmu-miR-301b-3p
- mmu-miR-149-5p
- mmu-miR-9-5p
- mmu-miR-7b-5p
- mmu-miR-140-5p
- mmu-miR-541-5p
- mmu-miR-19b-3p
